Organism: Homo sapiens
Source: Enrichr library lncHUB lncRNA Co-Expression
Set type: genes whose expression correlates most with the named gene across public RNA-seq samples
Resource: https://amp.pharm.mssm.edu/lnchub/

Genes (100):
KLHL13, CYB561, EML5, JPH4, SERTM2, VWA5B2, CHRNA3, RIMBP2, TCEAL7, CELF4, BSCL2, RIMS2, BEGAIN, CHRNB2, CHRDL2, DDC, UNC5D, ST8SIA3, SYP, FAIM2, NAALAD2, SEZ6L2, CHRM2, TCF23, NEUROD4,
SYT4, PPP1R12B, AKAIN1, TTC8, NTRK1, DCX, BEX1, STRA6, CACNA2D3, REEP1, SCG2, RET, KCNMA1, FAM163A, TMEM35A, PHOX2A, WFS1, INA, UNC80, DBH, UNC5B, KCNG4, ISOC1, TLX2, PROKR1,
ARHGEF3, PDZD8, SLC6A2, TUB, HOXA11, HAND1, DRD2, C14orf132, TMEM179, DYNC1I1, TMOD1, HAND2, CELF3, FBXL22, GNG4, HTATSF1, CDK5R2, PTPRN, PCBP3, MINAR2, ADAMTS19, SPEG, CHRNB4, SP5, NT5DC2,
SLC7A14, PSD, SCN3B, TBX20, TH, INSM2, TSTD2, TCEAL6, RAB3C, PCDH20, PHOX2B, SLC18A2, PAK3, DGKK, CHGB, SHF, LRRC49, ZNF516, CHGA, HNRNPUL2-BSCL2, MAP6, TUBE1, MAB21L1, CDH18, GALNT16

Gene list: ADAMTS19-AS1
